Gene list: Human Inh L5-6 PVALB FAM150B
Species: Homo sapiens
Database: Enrichr library Allen Brain Atlas 10x scRNA 2021
Set type: marker genes of a cell type
Resource: https://portal.brain-map.org/

Up-regulated or higher (48):
- EIF4EBP2 (eukaryotic translation initiation factor 4E binding protein 2)
- AGL (amylo-alpha-1,6-glucosidase and 4-alpha-glucanotransferase)
- GNG7 (G protein subunit gamma 7)
- LGR5 (leucine rich repeat containing G protein-coupled receptor 5)
- MGST2 (microsomal glutathione S-transferase 2)
- OGDH (oxoglutarate dehydrogenase)
- SLC44A3-AS1 (SLC44A3 antisense RNA 1)
- LAPTM4B (lysosomal protein transmembrane 4 beta)
- ATP5F1B (ATP synthase F1 subunit beta)
- FNDC5 (fibronectin type III domain containing 5)
- DYNLT5 (dynein light chain Tctex-type family member 5)
- SLC25A3 (solute carrier family 25 member 3)
- GPR22 (G protein-coupled receptor 22)
- AKAP1 (A-kinase anchoring protein 1)
- DAZAP2 (DAZ associated protein 2)
- ADARB1 (adenosine deaminase RNA specific B1)
- ST3GAL5 (ST3 beta-galactoside alpha-2,3-sialyltransferase 5)
- STX18-AS1 (STX18 antisense RNA 1 (head to head))
- UHRF2 (ubiquitin like with PHD and ring finger domains 2)
- AHCYL1 (adenosylhomocysteinase like 1)
- ZC3H12C (zinc finger CCCH-type containing 12C)
- FILIP1 (filamin A interacting protein 1)
- PRDX5 (peroxiredoxin 5)
- PCBP4 (poly(rC) binding protein 4)
- PACSIN2 (protein kinase C and casein kinase substrate in neurons 2)
- AP5M1 (adaptor related protein complex 5 subunit mu 1)
- DCBLD2 (discoidin, CUB and LCCL domain containing 2)
- ZNF83 (zinc finger protein 83)
- CLCN5 (Cl-/H+ antiporter 5)
- RHOQ (ras homolog family member Q)
- HFM1 (helicase for meiosis 1)
- LDHB (lactate dehydrogenase B)
- CISD1 (CDGSH iron sulfur domain 1)
- DECR1 (2,4-dienoyl-CoA reductase 1)
- LOC100507103
- CREB5 (cAMP responsive element binding protein 5)
- GSAP (gamma-secretase activating protein)
- HHAT (hedgehog acyltransferase)
- TTN (titin)
- MUM1
- GKAP1 (G kinase anchoring protein 1)
- P3H2 (prolyl 3-hydroxylase 2)
- ZC3H8 (zinc finger CCCH-type containing 8)
- ZC3H6 (zinc finger CCCH-type containing 6)
- CCNB1IP1 (cyclin B1 interacting protein 1)
- CBR3-AS1 (CBR3 antisense RNA 1)
- XIST (X inactive specific transcript)
- CFL2 (cofilin 2)

Down-regulated or lower (31):
- NEK10 (NIMA related kinase 10)
- CDH2 (cadherin 2)
- LRRC4B (leucine rich repeat containing 4B)
- ANKRD30BL (ankyrin repeat domain 30B like)
- CTSB (cathepsin B)
- TLK1 (tousled like kinase 1)
- PHACTR1 (phosphatase and actin regulator 1)
- PCDH7 (protocadherin 7)
- NLGN2 (neuroligin 2)
- SCAI (suppressor of cancer cell invasion)
- REPS2 (RALBP1 associated Eps domain containing 2)
- FRMPD4 (FERM and PDZ domain containing 4)
- NRXN2 (neurexin 2)
- CYRIA (CYFIP related Rac1 interactor A)
- SH3GL3 (SH3 domain containing GRB2 like 3, endophilin A3)
- SHANK2 (SH3 and multiple ankyrin repeat domains 2)
- CELF5 (CUGBP Elav-like family member 5)
- KIAA1549L (KIAA1549 like)
- CACNG8 (calcium voltage-gated channel auxiliary subunit gamma 8)
- AMMECR1 (AMMECR nuclear protein 1)
- FYN (FYN proto-oncogene, Src family tyrosine kinase)
- GRIN2A (glutamate ionotropic receptor NMDA type subunit 2A)
- MGAT4C (MGAT4 family member C)
- TMEM132D (transmembrane protein 132D)
- KCNQ3 (potassium voltage-gated channel subfamily Q member 3)
- ANKRD55 (ankyrin repeat domain 55)
- DSCAML1 (DS cell adhesion molecule like 1)
- RBFOX3 (RNA binding fox-1 homolog 3)
- TMEFF2 (transmembrane protein with EGF like and two follistatin like domains 2)
- GPM6B (glycoprotein M6B)
- TENM4 (teneurin transmembrane protein 4)
